positive regulation of vascular endothelial cell proliferation (GO:1905564)
Mus musculus, miEAA, GO Annotations mature

microRNAs (1):
mmu-miR-126a-5p
